Organism: Homo sapiens
Source: Orphanet rare diseases and associated genes

Associated genes (5):
- FGFR1 (fibroblast growth factor receptor 1): part of a fusion gene, PMID:22460074 PMID:24577808
- PDGFRA (platelet derived growth factor receptor alpha): part of a fusion gene, PMID:22460074 PMID:24577808
- ETV6 (ETS variant transcription factor 6): part of a fusion gene, PMID:22460074 PMID:24577808
- PDGFRB (platelet derived growth factor receptor beta): part of a fusion gene, PMID:22460074 PMID:24577808
- FIP1L1 (factor interacting with PAPOLA and CPSF1): part of a fusion gene, PMID:22460074 PMID:24577808

Disease: Primary hypereosinophilic syndrome
A rare hypereosinophilic syndrome characterized by hypereosinophilia produced by clonal eosinophils derived from neoplastic stem cells in the absence of any secondary cause of eosinophilia and persisting for at least six months. The condition is associated with signs of organ infiltration, dysfunction, and damage. Clinical manifestations are highly variable, depending on the organ systems involved, and include dermatologic, pulmonary, cardiac, gastrointestinal, and cerebral manifestations, among others.
Identifier: ORPHA:314950
Parent terms: is a Hypereosinophilic syndrome
